myocardial
Homo sapiens, Harmonizome dataset Phosphosite Textmining Biological Term Annotations

Set type: biological term
Association: protein-biological term associations by occurrence of biological term in abstracts of publications describing phosphosite on protein
Measurement: association by text-mining

Genes (68):
BAD, EIF4E, SLC4A3, AKT1, GJA1, MCU, PPP1R1A, CAMK2D, PRKAR1A, EIF4EBP1, STAT1, RPS6, ADRB2, SDC4, JAK2, MTOR, RPS6KA1, SLC9A1, EEF2, PKN1, ERBB2, JUN, STAT5A, PRKAA1, MAPK7,
ACACA, TNNI3, RELA, ALOX5, TNNT2, PLN, PRKCB, PRKACA, GATA4, IKBKB, MAPK1, NFKBIA, NOS3, MAPK3, CHUK, MAPK8, IRS1, RYR2, PIK3R1, EIF4G1, ERBB4, GSK3A, CACNB2, GNB1, TTN,
HDAC5, NOL3, RPS6KB1, ATP5PD, PRKD1, PRKAR2A, GSK3B, FOXO1, PRKAA2, CRYAB, GJC1, MYBPC3, HSPB1, TRPC4, STAT3, PDIA3, PRKCD, FOXO3
